# hereditary pulmonary alveolar proteinosis

Organism: Homo sapiens
Source: GenCC gene-disease validity submissions

Genes (3):
- CSF2RB (colony stimulating factor 2 receptor subunit beta): supportive (autosomal recessive, Orphanet) PMID:21075760 PMID:21205713
- CSF2RA (colony stimulating factor 2 receptor subunit alpha): supportive (autosomal recessive, Orphanet) PMID:18955570
- ACADL (acyl-CoA dehydrogenase long chain): limited (autosomal recessive, PanelApp Australia) PMID:24591516 PMID:31399326

Identifier: MONDO:0012580
